# GCA

Organism: Homo sapiens
Source: miEAA, NPInter mature

microRNAs (32):
hsa-miR-1911-3p hsa-miR-128-3p hsa-miR-3161 hsa-miR-619-3p hsa-miR-27a-3p hsa-miR-490-3p hsa-miR-24-2-5p hsa-miR-624-3p hsa-miR-21-3p hsa-miR-376c-3p hsa-miR-548s hsa-miR-519e-3p hsa-miR-561-3p hsa-miR-4299 hsa-miR-495-3p hsa-miR-23a-3p hsa-miR-4263 hsa-miR-641 hsa-miR-3156-5p hsa-miR-183-3p hsa-miR-27b-3p hsa-miR-23b-3p hsa-miR-515-3p hsa-miR-362-3p hsa-miR-186-3p
hsa-miR-130a-3p hsa-miR-582-3p hsa-miR-145-3p hsa-miR-24-1-5p hsa-miR-371a-3p hsa-miR-935 hsa-miR-193b-3p
